# clathrin-dependent endocytosis

Organism: Mus musculus
Source: Gene Ontology annotations
Aspect: biological process
Evidence codes: IBA biological aspect of ancestor; IDA direct assay; IEA electronic annotation; IMP mutant phenotype; ISO sequence orthology; ISS sequence or structural similarity; NAS non-traceable author statement

An endocytosis process that begins when material is taken up into clathrin-coated pits, which then pinch off to form clathrin-coated endocytic vesicles.

Genes annotated directly (27):
- Ap2s1 (adaptor-related protein complex 2, sigma 1 subunit): involved in, NAS PMID:29184887; IEA
- Dll1 (delta like canonical Notch ligand 1): involved in, ISS; ISO
- Sgip1 (SH3-domain GRB2-like (endophilin) interacting protein 1): involved in, IEA
- Magi2 (membrane associated guanylate kinase, WW and PDZ domain containing 2): involved in, IMP PMID:24608321
- Dnajc6 (DnaJ heat shock protein family (Hsp40) member C6): involved in, IDA PMID:20160091; IBA; IEA; ISO
- Picalm (phosphatidylinositol binding clathrin assembly protein): involved in, IMP PMID:22539346; IEA; IBA; ISO
- Gak (cyclin G associated kinase): acts upstream of or within, IMP PMID:18434600; IMP PMID:20160091 | involved in, ISS; IBA; ISO
- Ap2a2 (adaptor-related protein complex 2, alpha 2 subunit): involved in, IDA PMID:23676497; NAS PMID:29184887; IEA; IBA; 1 more
- Fcho2 (FCH domain only 2): involved in, ISS; IBA; IEA; ISO
- Arhgef37 (Rho guanine nucleotide exchange factor 37): involved in, ISO
- Cltc (clathrin heavy chain): involved in, IEA; ISO
- Ap2a1 (adaptor-related protein complex 2, alpha 1 subunit): involved in, IDA PMID:23676497; NAS PMID:29184887; IEA; IBA; 1 more
- Fchsd2 (FCH and double SH3 domains 2): involved in, ISS; IBA; IEA; ISO
- Snap91 (synaptosomal-associated protein 91): involved in, IEA; IBA; ISO
- Gpr107 (G protein-coupled receptor 107): acts upstream of or within, IMP PMID:24849652 | involved in, IBA
- Scyl2 (SCY1-like 2 (S. cerevisiae)): involved in, IEA; ISO
- Canx (calnexin): involved in, IMP PMID:21747946
- Lmbrd1 (LMBR1 domain containing 1): involved in, IMP PMID:24078630
- Ap2b1 (adaptor-related protein complex 2, beta 1 subunit): involved in, IDA PMID:23676497; NAS PMID:29184887; IBA; IEA; 1 more
- Ap2m1 (adaptor-related protein complex 2, mu 1 subunit): involved in, IDA PMID:23676497; NAS PMID:29184887; IBA; ISO
- Snap25 (synaptosomal-associated protein 25): involved in, ISO
- Inpp5f (inositol polyphosphate-5-phosphatase F): involved in, IDA PMID:25869668
- Vamp2 (vesicle-associated membrane protein 2): involved in, ISO
- Slc9b2 (solute carrier family 9, subfamily B (NHA2, cation proton antiporter 2), member 2): involved in, IDA PMID:23720317
- Fcho1 (FCH domain only 1): involved in, ISS; IBA; IEA; ISO
- Epn1 (epsin 1): involved in, IBA; ISO
- Fnbp1l (formin binding protein 1-like): involved in, IBA; ISO

Genes annotated directly: involved in, IBA (8):
Ston1 Gas7 Epn3 Epn2 Clta Enthd1 Ston2 Cltb

Complexes and other annotated entities (2):
- AP-2 Adaptor complex, alpha1 variant: involved in, NAS PMID:29184887
- AP-2 Adaptor complex, alpha2 variant: involved in, NAS PMID:29184887

Further genes annotated to more specific terms (7):
Dnm1, Hspa8, Itga4, Itsn1, Itsn2, Siglec1, Synj1

Identifier: GO:0072583
Synonyms: clathrin coated pit-dependent endocytosis; clathrin-mediated endocytosis; CME
Parent terms: is a receptor-mediated endocytosis
Child terms with annotated genes: clathrin coat disassembly (5); clathrin-dependent endocytosis of virus by host cell (1); clathrin coat assembly involved in endocytosis (1); clathrin-dependent synaptic vesicle endocytosis (2); clathrin-dependent extracellular exosome endocytosis (1)
